Organism: Mus musculus
Source: Mouse Genome Informatics, Mammalian Phenotype annotations of single-gene genotypes

Genes whose perturbation gives this phenotype (3):
- Dlx1 (distal-less homeobox 1): Dlx1<tm1Jlr>/Dlx1<tm1Jlr> PMID:9187081
- Dlx2 (distal-less homeobox 2): Dlx2<tm1Jlr>/Dlx2<tm1Jlr> PMID:7590232; Dlx2<tm1Jlr>/Dlx2<tm1Jlr> PMID:9187081
- Prrx1 (paired related homeobox 1): Prrx1<tm1Tex>/Prrx1<tm1Tex> PMID:7758948

Phenotype: absent stapes obturator foramen
missing the central foramen (hole) located between the crura and the footplate of the stapes through which the stapedial artery passes
Identifier: MP:0030406
Synonyms: absent intercrural foramen of stapes; absent obturator foramen of stapes; absent stapedial foramen
Parent terms: is a abnormal stapes obturator foramen morphology
